Organism: Gallus gallus
Source: Gene Ontology annotations
Aspect: cellular component
Evidence codes: IEA electronic annotation; ISS sequence or structural similarity

Genes annotated directly (1):
- INHBA (inhibin beta A subunit): part of, IEA; ISS

GO term: activin A complex
A nonsteroidal regulator, composed of two covalently linked inhibin beta-A subunits (sometimes known as activin beta-A or activin/inhibin beta-A).
Identifier: GO:0043509
Parent terms: is a activin complex
